Organism: Saccharomyces cerevisiae S288C
Source: Saccharomyces Genome Database phenotype annotations

Genes whose perturbation gives this phenotype (8):
- SCY1 (Scy1p): null, classical genetics, significant suppression of mtDNA loss during mitochondrial unfolded protein stress induced by mitoFl PMID:38126114; overexpression, classical genetics, significant suppression of mtDNA loss during mitochondrial unfolded protein stress induced by mitoFl PMID:38126114
- OSH3 (oxysterol-binding protein related protein OSH3): null, classical genetics, significant suppression of mtDNA loss during mitochondrial unfolded protein stress induced by mitoFl PMID:38126114
- CAT5 (putative monooxygenase CAT5): gain of function, classical genetics, strain background is isogenic to S288C except that it carries the mkt1-D30G allele which is derived  PMID:19581448
- MIA40 (Mia40p): null, classical genetics, significant suppression of mtDNA loss during mitochondrial unfolded protein stress induced by mitoFl PMID:38126114
- SAL1 (Ca(2+)-binding ATP:ADP antiporter SAL1): gain of function, classical genetics, decreased frequency of small, nonrespiring (petite) colonies on glucose-containing medium, which ari PMID:19581448
- PBP1 (Pbp1p): null, classical genetics, significant suppression of mtDNA loss during mitochondrial unfolded protein stress induced by mitoFl PMID:38126114
- MIP1 (DNA-directed DNA polymerase gamma MIP1): gain of function, classical genetics, strain background is isogenic to S288C except that it carries the mkt1-D30G allele which is derived  PMID:19581448
- ECM22 (Ecm22p): null, classical genetics, significant suppression of mtDNA loss during mitochondrial unfolded protein stress induced by mitoFl PMID:38126114

Phenotype: mitochondrial genome maintenance: increased
The maintenance of a stable and complete mitochondrial genome.
